# layer 6 of OCx

Organism: Mus musculus
Source: Enrichr library Allen Brain Atlas
Set type: genes expressed above or below the brain average in a brain structure
Resource: http://www.brain-map.org/

Up-regulated or higher (301):
Smap1, Ndst1, Arc, Cryzl1, Slc60a1, Usp2, Dpy30, Cckbr, Fos, Gpd2, Nr4a1, Top2b, Pip5k1c, Hdlbp, Il17ra, Psmf1, Tbr1, Mical2, Ash1l, Ntm, Taf9, Polr3gl, Vipr1, Trak2, Tox,
Myl6, Sumo2, Psd3, Arfip2, Osbpl10, Cd2bp2, Ephb6, Slc14a2, E2f1, Dkk3, Dusp3, Bax, Cenpb, Myl4, Slc31a2, Brd9, Efhd2, Prickle1, Lratd2, Dlgap4, Actg2, Tle4, Hdhd5, Prkcb, Spire1,
Pcdha9, Gale, KIAA1107, Pip5k1a, Cntn3, Nr3c2, Drp2, Lsm6, Mybl1, Pitx3, Arfgef1, Slc35b3, Arhgap26, Cyfip2, Cdipt, Zmiz2, Ddx42, Dync2i1, Afap1l1, Septin9, Cacnb4, Mical3, Dtwd1, Fbxl5, Or13a1,
Itgav, Phf21b, Pop4, Mgrn1, Serinc2, Arpc4, Stx1b, Nop53, Rab5b, Snrnp25, Arx, Sun1, Fgf1, Syngr1, Vps13b, Abtb1, Fhip1b, Adam10, Adgra1, Clk3, Rab1a, Osbpl3, Sdk2, Rnf24, Ppm1l,
Arhgap25, Hkdc1, Helb, Atf5, Mapk10, Ulk3, Thbs4, Rbm18, C9ORF16, Cap1, Fgf6, Satb2, Faf2, Rgs7, Wnt9a, Klc1, Ppm1b, Adam15, Chmp4c, Ptprs, Kdm1a, Ptges3l, Cnot7, Gpi1, Tatdn2,
Sstr4, Sirpa, Mrpl48, Eif2ak4, Tlcd3b, Blnk, Igsf9b, Vps13a, Rundc1, Pak5, Lamc2, Rhobtb2, Sytl2, Mib2, Nptx2, Med14, Chsy3, Cxadr, Pcdha10, Gnl2, Cds1, Myo5a, Nudt16l1, Pomgnt1, Meis3,
Gpr161, Sema3e, Ndufc2, Sema3g, Rock2, Col6a1, Sgtb, Mef2d, Ier5, Stx1a, Gadd45a, Erf, Hip1r, Adamts4, Nme4, C17ORF59, Bmal1, Clstn2, Tbc1d24, Pamr1, Smpd1, Tlnrd1, Ptbp1, Krt80, Hmgcr,
Ccn1, Lpcat4, Npnt, Or10j5, Bsn, Sulf2, Rprm, Ndfip2, Soat2, Ppp1r3b, Pcdha12, Pim3, Bmp3, Pde1a, Zfp655, Atp2a2, Grm3, Insm2, Mtpn, Gipc1, Doc2a, Gpcpd1, Setd1a, Oxct1, Tanc2,
Chrm3, Lemd2, Ly6e, Zfp281, Sh3bp5l, Unc13a, Nr3c1, KIAA1462, Pex11a, Pknox2, Slc6a16, Igfbp4, Hrh1, Ddx50, Nfix, Psmc3, Nr4a3, Cd34, Khdrbs3, Satb1, Per1, Ssr2, Khdrbs2, Ticam2, Xab2,
Rp9, Prap1, Rab11fip4, Slc4a10, Apbb1, Mphosph6, Arsk, Fadd, Gbp6, Hs3st2, Raph1, Atrx, Smyd5, Cd79b, Dhh, Wipf2, Sfxn3, Cdh11, Col5a1, Slc8a1, Midn, Cyrib, Asap1, Rell1, Cdkn1a,
ZNF226, Map3k5, Or2ag1, Nudt4, Ifitm5, Cdkl5, Mmp17, Ywhab, Atp1a1, Bmf, Pdlim1, Pou5f2, Lrriq4, Arhgap32, Abcb6, Rock1, Cdh12, Klf9, Hivep1, Apbb1ip, Hoxa5, Scg3, Npas4, Limch1, Dusp6,
Rxfp1, Sox8, Dennd5b, Gnl1, Ap4s1, Srp68, Syt13, Igsf21, Adamts9, Stk35, Dnai2, Gng12, Arhgef3, B3galt2, Trib1, Zbtb16, Fem1b, Bhlhe40, Purb, Ppid, Flrt1, Nemp1, Atp8b2, Ppp6r1, Scn1b,
Pqbp1

Down-regulated or lower (300):
Abcg2, Abhd3, Acaa2, Adam28, Adcy7, ADH1C, Adi1, Agmo, Agrn, Ahsg, Aif1l, Akap8, Akr1b10, Akr1d1, Aldh16a1, Alkbh1, Amdhd2, Amigo2, Amy2b, Angptl4, Ankfn1, Ankrd2, Anxa2, APOBEC3B, Apool,
Aqp4, Arhgap24, Arhgef40, Art4, Asb15, Aspn, Atoh1, Atp11c, Avil, Avpr2, Axin1, B3gnt8, Baiap3, Bcs1l, Birc5, Brs3, Btbd16, C15ORF26, C16ORF54, C19ORF24, C6ORF165, C8ORF37, C9ORF64, C9ORF85, Cacng5,
Calb2, Capsl, Capza3, Catsper3, Ccdc78, Ccl11, Ccne2, Cd200r1, Cd300lg, Cd302, Cd5l, Cd69, Cd74, Cd96, Cdc42ep5, Cdc50b, Cdh17, Cdh23, Cdh3, Cdkal1, Ceacam1, Cep120, Chrm5, Cideb, Clcc1,
Cmtm8, Cnpy1, Col11a1, Col6a6, Col9a1, Colec12, Comtd1, Cpt1a, Crabp1, Creb3l1, Ctxn2, Cubn, Cyp1b1, Cyp26a1, Cyp2e1, D2hgdh, Dck, Ddc, Dlk1, Dnase2a, Dock7, Drd2, Dsp, Dtna, Ece2,
Eddm3b, Edem1, Efemp1, Eif2ak1, Elmo3, Elof1, En1, Enox2, Entpd2, Exosc3, Fbxl4, Fcgrt, Fgfr1, Fgl1, Fign, Fmnl3, Gal, Galm, Galnt1, Gcsh, Gdpd3, Gemin4, Ghr, Gjb5, Gkap1,
Glo1, Glra1, Glra3, Glud1, Gmps, Gpld1, Gpn3, Gpr171, Grb10, Ngb, H1f8, Has1, Hcn3, Hdac10, Hdc, Hmga1, Hmgcs2, Hnf4g, Hook3, Hopx, Hpcal1, Hsd17b2, Htr2c, Idh1, Idh2,
Ift52, Igf2, Insl5, Irf1, Isl1, Isoc1, Itih3, Jkamp, Jmjd8, Kcng2, Kcnj13, Kctd9, Krt17, Lgals8, Lhfpl3, Lhx5, Lrch1, Lrrc27, Lyz1, Ebf3, Masp2, Mcm4, Med8, Mip, Mmel1,
Mmp15, Mmp9, Mtss1, Mvk, Mxra8, Myl9, Mylk, N4bp2, Nalcn, NAT6, Ndufaf1, Necab2, Myc, Nrg4, Ostc, P2ry10, Pacrgl, Palb2, Panx3, Pappa, Pag1, Pappa2, Parva, Pdgfrl, Pebp4, Peg10,
Pigf, Pgm1, Pigv, Pla2g4a, Plbd1, Plcb3, Plcd1, Plch1, Plekhf2, Pold2, Polr3e, Ppih, Ppm1n, Ppp1r27, Prdm6, Prrx2, Pts, Rasa4, Rbp1, Rec8, Ret, Rpp21, Rpp30, Rreb1, Rsu1,
Rtkn2, Samhd1, Scpep1, Sdc2, Sdc4, Serp1, Serpind1, Serping1, Serpinh1, Sfrp2, Spp1, Sgpp1, Slbp, Slc16a4, Slc17a6, Slc25a24, Slc39a12, Slc41a3, Slc4a2, Slc5a3, Slc67a2, Slc6a12, Slc6a4, Slc8a3, Slfnl1, Snx20,
Snx22, Sox13, Spag1, Sparc, Spast, Srebf1, Stab1, Steap1, Steap2, Steap4, SULT1C3, Tacr3, Tap1, Tbc1d4, Tbxas1, Me1, Tcn2, Polk, Tfpi, Tgfbr2, Tlr7, Tlr8, Tmem106c, Tmem176a, Tmem186,
Tmem207, Tmprss11a, Tmprss12, Tmub1, Tnip3, Tnk1, Tnn, Tpcn2, Trarg1, Tspan4, Tspan8, Txnip, Txnrd3, Ublcp1, Ufsp1, Upk1b, Usp18, Vegfd, Vpreb3, Zbtb49, Zfp423, Zfp521, Zfp618
